Organism: Drosophila melanogaster
Source: Alliance of Genome Resources disease annotations
Evidence codes: IEA electronic annotation

Associated genes (13):
- btl (breathless): implicated via orthology, IEA based on FGFR3 (Hsa)
- Pvr (PDGF- and VEGF-receptor related): marker via orthology, IEA based on CSF1R (Hsa)
- BI-1 (Bax Inhibitor-1): marker via orthology, IEA based on TMBIM6 (Hsa)
- Timp (Tissue inhibitor of metalloproteases): marker via orthology, IEA based on TIMP2 (Hsa)
- Tsp66E (Tetraspanin 66E): marker via orthology, IEA based on CD82 (Hsa)
- bnl (branchless): marker via orthology, IEA based on FGF7 (Hsa)
- Diap2 (Death-associated inhibitor of apoptosis 2): marker via orthology, IEA based on BIRC2 (Hsa)
- Smox (Smad on X): marker via orthology, IEA based on SMAD3 (Hsa)
- Diap1 (Death-associated inhibitor of apoptosis 1): marker via orthology, IEA based on BIRC2 (Hsa)
- htl (heartless): implicated via orthology, IEA based on FGFR3 (Hsa)
- FoxP (Forkhead box P): marker via orthology, IEA based on FOXP3 (Hsa)
- kay (kayak): marker via orthology, IEA based on FOS (Hsa); IEA based on FOSL1 (Hsa)
- p53 (p53): marker via orthology, IEA based on TP53 (Hsa)

Disease: cervical squamous cell carcinoma
A cervix carcinoma that has material basis in squamous cells of the cervix.
Identifier: DOID:3744
Synonyms: squamous cell carcinoma of cervix; squamous cell carcinoma of the cervix uteri
Parent terms: is a squamous cell carcinoma; is a cervix carcinoma
